# Poisoning by primarily systemic agents

Organism: Homo sapiens
Source: Enrichr library PheWeb 2019
Set type: genes mapped to variants associated with a trait
Resource: http://pheweb.sph.umich.edu/

Genes (20):
- AC079354.1
- AJAP1 (adherens junctions associated protein 1)
- CASP14 (caspase 14)
- CDYL2 (chromodomain Y like 2)
- CSMD1 (CUB and Sushi multiple domains 1)
- DMAC1 (distal membrane arm assembly component 1)
- FZD7 (frizzled class receptor 7)
- HACD1 (3-hydroxyacyl-CoA dehydratase 1)
- LAMA2 (laminin subunit alpha 2)
- MAP2K6 (mitogen-activated protein kinase kinase 6)
- NRXN1 (neurexin 1)
- NUFIP1 (nuclear FMR1 interacting protein 1)
- PPP3CC (protein phosphatase 3 catalytic subunit gamma)
- PRKCSH (PRKCSH beta subunit of glucosidase II)
- PROK1 (prokineticin 1)
- PWWP2B (PWWP domain containing 2B)
- SBNO2 (strawberry notch homolog 2)
- STAM (signal transducing adaptor molecule)
- TMEM106B (transmembrane protein 106B)
- ZFPM2 (zinc finger protein, FOG family member 2)
